# optic atrophy 11

Organism: Caenorhabditis elegans
Source: Alliance of Genome Resources disease annotations
Evidence codes: IEA electronic annotation

An optic atrophy characterized by delayed psychomotor development, intellectual disability, ataxia, optic atrophy, and leukoencephalopathy consistent with mitochondrial dysfunction that has material basis in homozygous or compound heterozygous mutation in the YME1L1 gene on chromosome 10p12.1.

Associated genes (1):
- ymel-1 (ATP-dependent zinc metalloprotease YME1 homolog): implicated via orthology, IEA based on YME1L1 (Hsa)

Identifier: DOID:0111436
Synonyms: OPA11
Parent terms: is a autosomal recessive disease; is a Hereditary Optic Atrophies
